agents
Homo sapiens, Harmonizome dataset GeneRIF Biological Term Annotations

Set type: biological term
Association: gene-biological term associations from literature-supported statements describing functions of genes
Measurement: association by literature curation

Genes (493):
TERT SCN1A CPB2 ESR2 GJA1 RUNX1 CHRM2 NOD2 MIR122 CYP19A1 ADIPOQ KLK3 PTGDR2 TLR9 FOS BCL2 MTR OGG1 CYP2C19 NR2C2 PRKCE ADAM33 KLF6 TYMP XRCC3
MIR138-1 CRH HLA-DRB1 IL6 TLR8 HDAC10 PDCD1 PRODH ITGB6 MIR223 NR1I2 NCEH1 PTPN1 ANGPT2 MDM4 MCL1 TLR4 DUT POLQ LINGO1 EPCAM SREBF1 FGF2 NQO1 LALBA
RECQL4 PCSK9 HSPA5 DRD5 MAD1L1 ABCC2 TNF SLFN11 MBD2 DEFA5 CTLA4 UGT1A1 TET2 RPA2 CLC LRRK2 IL6ST VRK2 TGFB1 F11R VRK1 ANXA5 CD52 TFPI UBL4A
APC LDLR CHGA CES1 BRCA2 PRKCB UGT1A10 RAD51 APOE YAP1 NFE2L2 XPC MET IL2RA GAPDH GSTT1 DUSP6 NME1 UCP2 DCLRE1C PARP1 YBX1 CFL1 CYP2B6 MEFV
C1QBP PAXIP1 CYP2C9 HDAC2 WNT2B ALG10B LPA PIK3CA MUC1 APEX1 KCNQ4 ABCC8 EGR1 TUBA1A BRMS1 MAD2L1 PTPRG NTRK1 FAS DKK1 UBQLN1 TLR7 H2AX VDAC1 RHOA
WSB1 EDNRA GBP5 MRE11 ABCC10 PPARA WRN HFE HSP90AA1 CBL HAS1 SPI1 MYC TRPM7 VEGFC NAIP E2F1 HLA-B KITLG PRMT7 TNFSF13B TNFRSF10B MGMT DLG3 DIABLO
AURKA GSK3B MAPK1 CDC20 TRAF3 BRCA1 SLC5A2 KDR IDH2 CHUK MORF4L1 RAD21 OPRM1 PEBP1 METAP1 XRCC4 TSPYL5 KCNJ11 GRB2 DAP AGER MTDH GC FYN TRIB3
ERCC2 P2RY2 BLM MMP9 APOA1 EYA3 NOS3 VEGFA SIRT3 MYB POLD1 FCER2 SEC23A DMPK LMAN1 AMD1 MELK RAB27B CREB1 BIRC5 CYP2E1 PDE3B NBN PON2 DDT
TDP2 MAPK3 HSPD1 FGFR2 ABCC11 ENTPD1 NF1 CBFB FANCD2 CD44 EIF2A DRD1 PRAP1 PPARG CHI3L1 CD59 HIF1A GSTM1 ELAVL1 KCNH2 APTX CDC5L CDK4 EIF4EBP1 SOCS3
CDKN1B MST1R MIF HDAC6 STAT1 CFHR1 ALK SNAI2 RPAP3 CBS MMP15 HBP1 CFHR3 SMARCB1 APOC3 PDE4D ING4 PLK1 AKT1 ABCG2 SNCA LMNA CD274 STK11 SLC2A4
FOXO3 GAS7 SLC2A3 UBE2T NAMPT FOLH1 ERRFI1 NOX1 S100A6 EGFR CCND1 KIRREL2 NPPB GSTA1 CDK2 CDH1 MFN2 TPT1 ACER2 IL20 GZMB SLCO1B3 SLC5A5 DDB2 HPCA
PTEN MMP2 MIR21 EDN1 TNC XIAP NFKB1 TRPC3 ANXA2 MIR27A MC1R MAP2K1 RHOB TK1 MMP14 P2RY1 USP2 FLCN TNFSF10 MIR663A SIAH2 PGR CEBPA EPHA2 L1CAM
TAGLN BCL2L1 VRK3 CD24 DEK MIRLET7B HK1 ADRB2 KEAP1 HSPB1 TNFRSF10A LEP SLC28A1 KLF4 PAX2 PLIN1 GPT CDKN1A IL10 VMP1 IRS1 SLC4A11 NPHS1 LIF TLR6
QSOX1 DRD2 G6PD MMP16 SOD1 PTPN6 CYP3A4 CYP1A2 PDGFRB HBA1 VASP CD36 CCR5 S100A9 APOA4 PPA2 NET1 DNMT3A CLU ECT2 IGF1 SLC22A1 KRAS CHEK1 AGXT
PTAFR TNFRSF8 TNFRSF1A CDKN2A IL11 E2F2 SPHK1 SHBG PCK1 XRCC1 TFRC PPARGC1A HYAL2 MTOR SKIL GSTP1 ERBB2 JAK3 VAV1 NLRP3 SERPINE1 MYH11 MMP1 TP73 CD40
NR4A1 SIRT1 STAT3 CD33 HDAC1 RGS2 HSP90AA2P CDC7 ATM CHRM1 PRDX1 MT-ATP6 HP CXCL8 SSH2 FASN PRKCD TYMS CCND3 RB1 PRDX2 TP53 PTX3 DNMT1 RASSF1
SCARB1 SOD2 VHL PON1 IDH1 IGF1R CDK1 BCL2L11 CCL23 LYN AXL CSNK2A1 STIM1 MBD4 BAG6 HGF WT1 HAMP KIT BRIP1 BNIP3 CXCL12 MSH2 CXCR4 LEPR
MIRLET7A1 P2RY12 CFTR NR3C1 CAMK2G BIRC6 PON3 HPR JAK1 CERK BST2 ATR TUBB FAM168A HLA-A HLA-G SRSF6 OCLN PELP1 SRI WEE1 ABCB1 BRAF TDP1 MAPK8
CD55 BIRC2 CR2 TJP1 STK4 MDM2 FOXP3 APLN TLR2 SRC ICAM1 PTGS2 BCHE SCN5A AURKAIP1 GSTA2 AGTR1 CCND2 ERCC5 FAN1 JAK2 AURKB TOP2A HBB RPA1
BIN1 CD40LG TACR1 GAS6 RELB ITGA2 PAK1 PGRMC1 SV2A GRIN1 IL1B KMT2A EPO GRIN2B SNAI1 KRT19 GET4 NFYA
